Gene list: double-stranded RNA binding (GO:0003725)
Species: Danio rerio
Database: FishEnrichr library GO Molecular Function 2018
Set type: genes annotated to a Gene Ontology molecular function

Genes (22):
supv3l1, znf346, tlr3, adarb2, eif4h, aptx, drosha, adarb1a, adad2, adad1, adar, zfr, ilf2, eif4ba, adarb1b, strbp, ilf3b, prkrip1, mrpl44, eif4bb, ilf3a, zfr2
